CST7 (Homo sapiens): relations recorded in curated interaction databases

CST7 interacts with APOD (BioGRID) [PMID 33961781]; ATP2A3 (IntAct/BioGRID) [PMID 28514442, 33961781]; COL6A1 (BioGRID) [PMID 33961781]; CTSB (HPRD) [PMID 9632704]; CTSC (IntAct) [PMID 18256700]; CTSL (IntAct/BioGRID/HPRD) [PMID 9632704, 28514442, 33961781]; GALC (IntAct/BioGRID) [PMID 28514442, 33961781]; H2BC14 (IntAct/BioGRID) [PMID 30021884]; ITIH3 (IntAct/BioGRID) [PMID 28514442, 33961781]; POTEE (IntAct/BioGRID) [PMID 28514442, 33961781]; STK32A (IntAct/BioGRID) [PMID 28514442]; TPT1 (IntAct/BioGRID) [PMID 28514442, 33961781]; TUBA3C (IntAct/BioGRID) [PMID 28514442, 33961781]; TUBA3D (IntAct) [PMID 28514442]; ZCCHC17 (BioGRID) [PMID 33961781].